GOMF_STEROID_DEHYDROGENASE_ACTIVITY
Homo sapiens, MSigDB 2026.2.Hs, GO molecular function

steroid dehydrogenase activity

Exact source: GO:0016229

Members (39):
AKR1B15, AKR1C1, AKR1C2, AKR1C3, AKR1C4, AKR1C8, AKR1D1, CBR3, DHRS1, DHRS11, DHRS4, DHRS7, DHRS9, HSD11B1, HSD11B1L, HSD11B2, HSD17B1, HSD17B10, HSD17B11, HSD17B12, HSD17B13, HSD17B2, HSD17B3, HSD17B4, HSD17B6,
HSD17B7, HSD17B8, HSD3B1, HSD3B2, HSD3B7, NSDHL, RDH16, RDH5, RDH8, SDR42E1, SDR42E2, SRD5A1, SRD5A2, SRD5A3
